# inhibitory postsynaptic potential (GO:0060080)

Organism: Homo sapiens
Source: miEAA, GO Annotations indirect mature

microRNAs (32):
hsa-miR-122-5p, hsa-miR-1236-5p, hsa-miR-124-3p, hsa-miR-1277-5p, hsa-miR-146b-3p, hsa-miR-181b-2-3p, hsa-miR-181b-3p, hsa-miR-190a-3p, hsa-miR-217-5p, hsa-miR-335-5p, hsa-miR-34c-3p, hsa-miR-375-3p, hsa-miR-425-5p, hsa-miR-4420, hsa-miR-4711-3p, hsa-miR-4711-5p, hsa-miR-5011-5p, hsa-miR-511-3p, hsa-miR-5580-3p, hsa-miR-5696, hsa-miR-574-5p, hsa-miR-579-3p, hsa-miR-617, hsa-miR-6505-3p, hsa-miR-653-3p,
hsa-miR-664b-3p, hsa-miR-6739-3p, hsa-miR-6807-3p, hsa-miR-6867-5p, hsa-miR-6890-3p, hsa-miR-7112-3p, hsa-miR-7705
